Organism: Homo sapiens
Source: MSigDB 2026.2.Hs, GO biological process

Members (8):
CALHM5, CD38, EDN1, EDN2, EDNRA, HTR2A, MYLK, NMU

Set: GOBP_TONIC_SMOOTH_MUSCLE_CONTRACTION
tonic smooth muscle contraction
Exact source: GO:0014820
